# component 28 iModulon

Organism: Staphylococcus aureus USA300
Source: iModulonDB, dataset staph_precise
Method: independent component analysis of an RNA expression compendium

Member genes:
- gltB (USA300HOU_RS02375): glutamate synthase [Amino acid transport and metabolism]
- gltD (USA300HOU_RS02380): glutamate synthase subunit beta [Amino acid transport and metabolism]
- lmrA (USA300HOU_RS03480): antibiotic ABC transporter ATP-binding protein [Defense mechanisms]
- comK (USA300HOU_RS05090): competence protein ComK [Transcription]
- USA300HOU_RS05640: iron-regulated surface determinant protein B
- hlA (USA300HOU_RS05825): alpha-hemolysin [Post-translational modification, protein turnover, and chaperones]
- USA300HOU_RS05895: hemolytic protein
- USA300HOU_RS05900: hemolytic protein
- splF (USA300HOU_RS09630): serine protease SplF [Post-translational modification, protein turnover, and chaperones]
- splB (USA300HOU_RS09650): serine protease SplB [Post-translational modification, protein turnover, and chaperones]
- splA (USA300HOU_RS09655): serine protease SplA [Post-translational modification, protein turnover, and chaperones]
- hlB (USA300HOU_RS10530): hypothetical protein [Lipid transport and metabolism]
- USA300HOU_RS10955: delta-hemolysin
- agrB (USA300HOU_RS10960): accessory gene regulator AgrB [Signal transduction mechanisms]
- USA300HOU_RS10965: hypothetical protein
- comD (USA300HOU_RS10970): ATP-binding protein [Signal transduction mechanisms]
- agrA (USA300HOU_RS10975): DNA-binding response regulator [Signal transduction mechanisms]
- kdpD (USA300HOU_RS11225): sensor histidine kinase [Signal transduction mechanisms]
- kdpE (USA300HOU_RS11230): DNA-binding response regulator [Signal transduction mechanisms]
- secy2 (USA300HOU_RS14415): accessory Sec system protein translocase subunit SecY2 [ Intracellular trafficking, secretion, and vesicular transport]
- sasA (USA300HOU_RS14420): serine-rich adhesin [Function unknown]
- liP (USA300HOU_RS14500): Lipase 1 [Function unknown]

Function: Qurum Sensor/ Virulence Expression
Category: Virulence
Overlap with the known regulon: precision 36%, recall 5%
